PMC5206422-3684875.f10.docx-0-Up-regulated mRNA
Homo sapiens, Enrichr library Rummagene signatures

Study: PMC5206422
Set type: gene sets mined from supplementary tables of open-access papers
Resource: https://rummagene.com/

Labelled up (25):
ABI3BP ANGPTL6 AP2S1 ARHGEF9 CHPT1 COL11A2 CRIP1 DGKZ EEF1B2 HMBOX1 IGFBP4 LRRC15 NPC2 PCBP2 PTP4A3 RABEP2 RGS11 RPS2 RSPO3 SELPLG SH3TC1 SNRPB TAF9 THADA VTI1B
